Set: Long QT syndrome 2
Species: Homo sapiens
Database: Enrichr library Rare Diseases GeneRIF ARCHS4 Predictions
Set type: genes associated with a disease
Resource: https://www.ncbi.nlm.nih.gov/gene/about-generif

Genes (200):
CYC1, ZNF316, SF3A2, MED25, KIAA2013, PNPLA6, LONP1, XAB2, CAMTA2, STXBP2, AP5Z1, HSPB7, ATP2A2, GRK2, MGAT1, STK11, RXRA, ZNF598, UPF1, SLC38A10, SCYL1, HIRA, PTGES2, CDC37, FURIN,
VPS51, GAS2L1, DNM2, U2AF2, LDB1, GRN, INO80E, FBRSL1, EML3, NKX2-5, DDX54, RBM42, SDF4, MGAT4B, CLTB, EEF1D, MYOZ2, TMEM129, DCAF15, PPP1R12C, SCAF1, SBF1, HGS, ZNF865, MYBPC3,
ABCD1, MAZ, AKT1S1, ERF, CENPB, CLASRP, FAM53B, ATAD3A, DVL1, VARS1, RHOT2, USF2, PTPA, DGKZ, BTBD2, WDR81, ADCY5, TMEM259, ARAF, PPP6R1, BSG, SMG5, NELFB, CSNK1G2, OGFR,
ESRRA, SMARCD2, CHMP4B, NUCB1, ARL8A, MYZAP, RAB5C, CPTP, SART1, RYR2, APH1A, FASTK, TAOK2, INTS1, CLPTM1, PRKACA, KIF1C, MXD4, DGCR2, IRAK1, MAFK, GRK6, PKN1, TGFB1, ARHGEF2,
ABHD17A, MIB2, MOGS, MFN2, PLEKHM2, SLC41A1, HHATL, TNNI3, CAPNS1, SH3GLB2, TBC1D9B, DAPK3, HRC, SLC4A2, MAF1, GPAA1, REPIN1, RUSF1, TLE5, XIRP1, TMEM127, IRF2BP1, TRABD, POLRMT, FBXW5,
ATXN7L3, EHBP1L1, OAZ1, NCLN, LMF2, MAP2K2, FLOT1, CLCN7, GNB2, MAPKAPK2, PIEZO1, SNTA1, OGDH, STRN4, TFE3, WDTC1, CASQ2, AKT1, CIC, DUS1L, RPS6KA4, TPCN1, ANAPC2, LRP10, PPP1R9B,
ZNF768, CYBA, CTDSP1, ADAM15, ZNF787, MAPKAPK3, MINK1, TOM1L2, MYL3, POPDC2, PRRC2A, NEURL4, USP19, CPSF1, CAPN15, BAG6, CTDNEP1, CLUH, SZRD1, FBRS, REXO1, ACADVL, FABP3, AP1B1, ZER1,
GAA, CDC34, RAB1B, GAK, SBNO2, NPY6RP, RNH1, UNC93B1, ANXA11, CIZ1, ARL6IP4, ITPK1, ATP6V0C, RAB35, PRKCSH, DES, GRINA, AKAP8L, FLII, INPPL1, ACO2, TMEM250, KLF16, STK40, DPP7
